# PRDM16 (PR/SET domain 16)

Organism: Homo sapiens
Source: ChEA3 tissue library, endocrine glands
Content: genes co-expressed with the factor in samples of this tissue

Co-expressed genes (300):
SLC20A2, ARHGAP6, ID4, COL23A1, PLEKHH1, IFT140, MATN2, PAX8, PRR15L, AHCYL2, PRDM11, BCL2, CSGALNACT1, TG, GOLGA8N, FOXE1, WDR72, KIT, IYD, SDC2, CPQ, SEMA3D, AIF1L, CDON, TSHR,
SNTA1, BMP7, SCUBE3, SBF1, ELMO1, ALDH1A1, USP54, RP11-529A4.4, NEBL, IPCEF1, LPCAT2, PRKX, CDH16, TRMT9B, TMEM50B, WSCD2, TPO, PFKFB2, FCGBP, ASAH1, HIRA, SLC26A4, RORC, TMT1A, SLC1A1,
AC009237.17, AC009238.7, GRIN2C, LIPG, FAAH, EPB41L4B, CD24, FHDC1, SLC4A4, LRIG1, KDM1B, BMP8B, SLC26A7, C16orf89, GALNT18, SNED1, STXBP5L, SLC25A42, SORT1, RAP1GAP, KSR1, CELSR2, CCDC85A, ATOH8, OCA2,
PRAG1, PRKCQ, CYBRD1, MTARC1, FGFR2, FMOD, NT5C2, DIO2, RIOX2, MMP15, PBX4, ISM1, ZFP36L2, GNA14, LGI3, GOLGA8J, HSD17B3, ESAM, KDM4B, PDE8B, ZSCAN18, MAGI1, CLCNKB, SALL1, SMAD6,
KIF12, SYTL3, ENTREP1, ZNF571, SYNDIG1, AC078899.1, BCAM, PARD6G, CAMK1D, ENPP5, TOM1L2, BNIP3P18, ZMAT4, ADGRA3, KLF13, HHEX, CTD-2182N23.1, RNF144B, SEMA4A, AKT2, SETD3, SUCNR1, TNFRSF11B, CYTH3, CRY2,
GALNT17, ST6GALNAC2, USP20, ADD3, EDN3, GLUL, LRP8, IGSF9B, MPPED2, ZMIZ1, MINDY1, WWOX, NR3C2, CWH43, MTCH1, VEGFA, TRIB1, NPNT, SASH1, CFAP43, KCTD8, NTRK2, SACK1F, OGDHL, FZD1,
PDIA3, TRIM2, CRABP1, QRICH2, KLHL14, GPX3, SORBS2, SORD, LTBP2, RRBP1, ARHGAP31, RCBTB2, SLC5A8, CREB3L2, GLCCI1, SOD3, CTNND1, SMAD9, RFTN1, CTAGE4, PARP8, GTF2IRD2B, CUX2, IRS4, DRC11,
SLCO2A1, PRUNE1, RALGAPA2, SLC4A5, HECTD4, APBB2, PTPN21, KCTD10, HLF, ACADL, UBTFL5, HSD17B4, MYO5C, GRHL2, TMEM171, PRTG, EPHA3, TSC2, TFF3, RYR2, DPY19L2, MPPE1, SMOC2, PPFIBP2, ID1,
GLIS3, POLI, RAPH1, GLT8D2, TPMT, LRRC75B, PODXL, ECHDC2, LRRC2, HYOU1, CPE, APMAP, ATP4B, CERS4, SNX4, ANGPTL1, LIMK2, CFAP46, CLIC3, IP6K3, PGF, IER2, TXNL1, KCNAB1, DIO1,
CIRBP, PLPP3, VEGFC, KRT18P13, PLA2R1, C2CD5, BMPR1A, LRP2, CUX1, LRIG3, CLN5, CABIN1, FOLR1, MT1F, KLHL3, TPPP, OLFML2A, DUOX1, ESRP2, KATNIP, MTERF4, IRS1, FBXL5, CMAHP, GAL3ST3,
PAN2, MUC15, EGR1, BMP8A, CCDC187, OCLN, FAHD2A, CA4, FAM167A, SOX9, ANXA9, SLC25A29, ARHGEF17, HSP90B1, OXCT2, VSIG2, PKMP3, SPARCL1, PLXNA2, MBTPS1, CGNL1, GOLGA8Q, TMPRSS13, AKAP1, FBF1,
ACAD8, DPT, DRC3, LUC7L2, REEP5, ARID1B, SYNE2, HOPX, CRELD2, SULT1C2, NPHP4, CACNA1I, PLXNB1, STX12, LY75, NKX2-1, SH3BGRL2, PDE1A, HOMER1, AXIN2, ITPR1, ZNF804B, LRP1B, TACC2, ST3GAL1
